PMC7333666 F3
Homo sapiens, Enrichr library PFOCR Pathways 2023

Study: PMC7333666
Set type: genes read from a pathway figure of a published paper
Resource: https://pfocr.wikipathways.org/

Genes (15):
SOCS2, TEAD2, CCN2, STAT3, TEAD1, PIK3CB, CCN1, MMP9, BAX, PLK1, NF2, MST1, PDK1, STAT5A, ERBB4
